formyltetrahydrofolate dehydrogenase activity
Sus scrofa, Gene Ontology annotations

Catalysis of the reaction: 10-formyltetrahydrofolate + H2O + NADP+ = (6S)-5,6,7,8-tetrahydrofolate + CO2 + H+ + NADPH.

Identifier: GO:0016155
Parent terms: is a oxidoreductase activity, acting on the CH-NH group of donors, NAD or NADP as acceptor
Aspect: molecular function
Evidence codes: IBA biological aspect of ancestor; IEA electronic annotation

Genes annotated directly (2):
- ALDH1L1 (aldehyde dehydrogenase 1 family member L1): enables, IEA; IBA
- ALDH1L2 (aldehyde dehydrogenase 1 family member L2): enables, IEA; IBA
